# PMC7024013-NIHMS1541229-supplement-4.csv--RhoC Up

Organism: Homo sapiens
Source: Enrichr library Rummagene signatures
Set type: gene sets mined from supplementary tables of open-access papers
Resource: https://rummagene.com/

Labelled up (50):
- ACTA1 (actin alpha 1, skeletal muscle)
- ADORA2B (adenosine A2b receptor)
- AQP1 (aquaporin 1 (Colton blood group))
- BNC1 (basonuclin zinc finger protein 1)
- C3 (complement C3)
- CCK (cholecystokinin)
- CCL2 (C-C motif chemokine ligand 2)
- CCL5 (C-C motif chemokine ligand 5)
- CCL7 (C-C motif chemokine ligand 7)
- CD44 (CD44 molecule (IN blood group))
- CD93 (CD93 molecule)
- CHRNB1 (cholinergic receptor nicotinic beta 1 subunit)
- CXCL1 (C-X-C motif chemokine ligand 1)
- CXCL2 (C-X-C motif chemokine ligand 2)
- CXCL3 (C-X-C motif chemokine ligand 3)
- CXCL5 (C-X-C motif chemokine ligand 5)
- CXCL6 (C-X-C motif chemokine ligand 6)
- DNAAF10 (dynein axonemal assembly factor 10)
- DUSP1 (dual specificity phosphatase 1)
- ELL2 (elongation factor for RNA polymerase II 2)
- EPHA2 (EPH receptor A2)
- EREG (epiregulin)
- FHL1 (four and a half LIM domains 1)
- FOSL1 (FOS like 1, AP-1 transcription factor subunit)
- HIVEP2 (HIVEP zinc finger 2)
- HMGA2 (high mobility group AT-hook 2)
- IER3 (immediate early response 3)
- IL33R (interleukin 33 receptor)
- MSLN (mesothelin)
- NFKBIZ (NFKB inhibitor zeta)
- NGEF (neuronal guanine nucleotide exchange factor)
- NHP2 (NHP2 ribonucleoprotein)
- NR4A1 (nuclear receptor subfamily 4 group A member 1)
- PDLIM1 (PDZ and LIM domain 1)
- PKIA (cAMP-dependent protein kinase inhibitor alpha)
- PLAUR (plasminogen activator, urokinase receptor)
- PLSCR1 (phospholipid scramblase 1)
- PTGS2 (prostaglandin-endoperoxide synthase 2)
- PVR (PVR cell adhesion molecule)
- RABGGTA (Rab geranylgeranyltransferase subunit alpha)
- RBM38 (RNA binding motif protein 38)
- RRM2 (ribonucleotide reductase regulatory subunit M2)
- SERPINE1 (serpin family E member 1)
- THBD (thrombomodulin)
- TMEM176A (transmembrane protein 176A)
- TMEM176B (transmembrane protein 176B)
- TNC (tenascin C)
- TNFAIP3 (TNF alpha induced protein 3)
- TNFRSF21 (TNF receptor superfamily member 21)
- ZFPM2 (zinc finger protein, FOG family member 2)

Study: PMC7024013
